Mucosa-associated invariant T (MAIT) cell, Blood
Homo sapiens, CellMarker 2.0

Cell Ontology: CL:0000940
Papers: Single-cell immune profiling reveals distinct immune response in asymptomatic COVID-19 patients. Signal transduction and targeted therapy 2021 (PMID 34531370)
Tissue: Blood
Condition: normal

Marker genes (1):
- IL17RA (interleukin 17 receptor A): reported as IL17R; experiment (PMID 34531370)
